# protein deubiquitination involved in ubiquitin-dependent protein catabolic process

Organism: Macaca mulatta
Source: Gene Ontology annotations
Aspect: biological process
Evidence codes: IBA biological aspect of ancestor; IEA electronic annotation

The removal of one or more ubiquitin groups from a protein as part of a process of ubiquitin-dependent protein catabolism.

Genes annotated directly (5):
- OTUD7A (OTU deubiquitinase 7A): involved in, IBA
- OTUD7B (OTU deubiquitinase 7B): involved in, IBA
- USP9X (ubiquitin specific peptidase 9 X-linked): involved in, IEA
- TNFAIP3 (TNF alpha induced protein 3): involved in, IBA
- ZRANB1 (zinc finger RANBP2-type containing 1): involved in, IBA; IEA

Identifier: GO:0071947
Parent terms: is a protein deubiquitination; part of ubiquitin-dependent protein catabolic process
